GO term: interleukin-12 receptor complex
Species: Bos taurus
Database: Gene Ontology annotations
Description: A protein complex that binds interleukin-12 and that consists of, at a minimum, a dimeric interleukin and its two receptor subunits as well as optional additional kinase subunits.
Identifier: GO:0042022
Synonyms: IL-12 receptor complex
Parent terms: is a plasma membrane signaling receptor complex
Aspect: cellular component
Evidence codes: IEA electronic annotation; NAS non-traceable author statement

Genes annotated directly (2):
- IL12RB1 (interleukin 12 receptor subunit beta 1): part of, IEA
- IL12RB2 (interleukin 12 receptor subunit beta 2): part of, NAS PMID:11777529
